Organism: Danio rerio
Source: FishEnrichr library Phenotype GeneRIF Predicted zscore
Set type: genes predicted for the term from their co-expression with genes already linked to it

Genes (75):
- abrab (actin binding Rho activating protein b)
- adora2aa (adenosine A2a receptor a)
- aicda (activation induced cytidine deaminase)
- casr (calcium sensing receptor)
- cbfb (core-binding factor subunit beta)
- cd79a (CD79a molecule, immunoglobulin-associated alpha)
- cdk10 (cyclin dependent kinase 10)
- cnr2 (cannabinoid receptor 2)
- csnk1da (casein kinase 1, delta a)
- csrp1a (cysteine and glycine rich protein 1a)
- cxcl11.1 (C-X-C motif chemokine ligand 11, tandem duplicate 1)
- cxcl11.8 (C-X-C motif chemokine ligand 11, tandem duplicate 8)
- cxcr2 (C-X-C motif chemokine receptor 2)
- cxcr4b (C-X-C motif chemokine receptor 4b)
- cyp19a1a (cytochrome P450 family 19 subfamily A member 1a)
- dlx2a (distal-less homeobox 2a)
- dock5 (dedicator of cytokinesis 5)
- dtx4a (deltex 4, E3 ubiquitin ligase a)
- entpd1 (ectonucleoside triphosphate diphosphohydrolase 1)
- fli1rs (Fli-1 proto-oncogene, ETS transcription factor-related sequence)
- flt3 (fms related receptor tyrosine kinase 3)
- foxo1a (forkhead box O1 a)
- foxo4 (forkhead box O4)
- galr2b (galanin receptor 2b)
- gcgrb (glucagon receptor b)
- gpr183a (G protein-coupled receptor 183a)
- grna (granulin a)
- havcr1 (hepatitis A virus cellular receptor 1)
- hdac9b (histone deacetylase 9b)
- ifi30a (IFI30 lysosomal thiol reductase a)
- ifng1r (interferon gamma related)
- il6r (interleukin 6 receptor)
- irf7 (interferon regulatory factor 7)
- irf8 (interferon regulatory factor 8)
- itpr3 (inositol 1,4,5-trisphosphate receptor, type 3)
- klf2b (KLF transcription factor 2b)
- lgals2a (galectin 2a)
- lmo2 (LIM domain only 2 (rhombotin-like 1))
- lrrk2 (leucine-rich repeat kinase 2)
- lyn (LYN proto-oncogene, Src family tyrosine kinase)
- mfng (MFNG O-fucosylpeptide 3-beta-N-acetylglucosaminyltransferase)
- mmp25b (matrix metallopeptidase 25b)
- mpeg1.1 (macrophage expressed 1, tandem duplicate 1)
- mul2 (mitochondrial E3 ubiquitin protein ligase 2)
- myb (MYB proto-oncogene, transcription factor)
- ndr2 (nodal-related 2)
- nkx1-2a (NK1 homeobox 2a)
- nme2b.1 (NME/NM23 nucleoside diphosphate kinase 2b, tandem duplicate 1)
- notch2 (notch receptor 2)
- npc1 (Niemann-Pick disease, type C1)
- pax5 (paired box 5)
- pmaip1 (phorbol-12-myristate-13-acetate-induced protein 1)
- ponzr1 (plac8 onzin related protein 1)
- ptena (phosphatase and tensin homolog A)
- pth4 (parathyroid hormone 4)
- ptmaa (prothymosin alpha a)
- rab6a (RAB6A, member RAS oncogene family)
- rac2 (Rac family small GTPase 2)
- rgs2 (regulator of G protein signaling 2)
- rpl22l1 (ribosomal protein L22-like 1)
- rpl3 (ribosomal protein L3)
- runx3 (RUNX family transcription factor 3)
- slc7a7 (solute carrier family 7 member 7)
- spi1b (Spi-1 proto-oncogene b)
- stat5a (signal transducer and activator of transcription 5a)
- tafazzin (tafazzin, phospholipid-lysophospholipid transacylase)
- tbx16l (T-box transcription factor 16, like)
- tcf7 (transcription factor 7)
- tgfb1a (transforming growth factor, beta 1a)
- tgfb1b (transforming growth factor, beta 1b)
- tlr3 (toll-like receptor 3)
- tnfrsf1a (tumor necrosis factor receptor superfamily, member 1a)
- wasb (WASP actin nucleation promoting factor b)
- zap70 (zeta chain of T cell receptor associated protein kinase 70)
- zdhhc16a (zDHHC palmitoyltransferase 16a)

Set: natural killer cell
